# MP_ABNORMAL_KIDNEY_WEIGHT

Organism: Mus musculus
Source: MSigDB 2026.2.Mm, Mammalian Phenotype Ontology

anomaly in the average weight of the organs responsible for urine secretion

Members (186):
Col4a3, Ankrd26, Krtap9-5, Cav1, Pdzph1, Adamts1, Lepr, Ap4e1, Rab32, Slc4a4, Pou3f3, Apbb1ip, Nono, Gabarapl2, Cxcr2, Zmpste24, Tcirg1, Siglec1, Ptgs2, Ids, Nphp3, Fgl2, Pdgfra, Lgr4, Fdx2,
Ism1, Chfr, Cxcl14, Klf3, Xrcc5, Prep, Slc14a2, Faim2, Gstk1, Gh, Spin4, Xylt2, Cobll1, Lcn2, Tkt, Cdkn1a, Pkhd1, Ppargc1a, Bmal1, Sik1, Gstz1, Tsc22d1, Lyst, Mdm2, Ace,
Lactb, Fam120c, Upk1a, F10, Loricrin, Elmod1, Lep, Bcl2, Trp53, Alox5, Thoc1, Ren1, Wdhd1, Coa6, Dock11, Cdkn1b, Agt, Paqr5, Tmem115, Ank1, Trex1, Lrrk2, Gak, Gpc3, Atp5f1b,
Lztr1, Igfbp2, Rnase11, Krt34, Chst14, Igf2, Lrig3, Arid1b, Rhobtb3, Dzip1l, Mbd6, Mapkbp1, Fkbp5, Slc3a1, Nhlh2, Mstn, Gja8, Hp, Myo1e, Nos3, Oca2, Etv6, Cyp27a1, Asb7, Agpat2,
Fgf20, Mid1ip1, Zbed6, Myo1g, Lhcgr, Bsg, Dguok, Agtr2, Aadacl4, Cyp11b1, Marveld3, Por, Clstn3, Fabp2, Bckdk, Pkd1, Kcnq1ot1, Pstpip1, G6pc1, Gpld1, Thoc2, Tmem263, Hipk2, G0s2, Smad3,
Grm6, Plcb1, Kiss1r, Rbmx, Glis2, Mocos, Agl, Lig4, Atp12a, Psmb11, Notum, Whrn, Mgp, Ret, Aprt, Fads1, Abcc2, Trak1, Fbxo41, Scyl1, Grn, Zzef1, Ptgis, Gdnf, Marveld2,
Spink13, Nphs1, Sik3, Krtap17-1, Atp6ap2, Rnft1, Caskin2, Gdf15, Dedd, Lin7c, Eif3m, Psap, Zfp521, Plppr5, Nek8, Efemp1, Hsd17b3, Alms1, Lipe, Invs, Hcls1, Il1r1, Cys1, Umod, Ezh2,
Gcgr, Prkab1, Ager, Hsd17b2, Hmx2, Mllt3, Rdh1, Mpv17, Pkd2, Atp7a, Ghr

Exact source: MP:0002707
